# mitotic spindle midzone assembly

Organism: Candida albicans SC5314
Source: Gene Ontology annotations
Aspect: biological process
Evidence codes: IBA biological aspect of ancestor; IEA electronic annotation

The cell cycle process in which the aggregation, arrangement and bonding together of a set of components forms the spindle midzone.

Genes annotated directly (3):
- ASE1 (Ase1p): involved in, IBA
- KAR3 (Kar3p): acts upstream of or within, IEA
- TUB4 (gamma-tubulin): acts upstream of or within, IEA

Identifier: GO:0051256
Synonyms: mitotic spindle midzone biogenesis; mitotic spindle midzone biosynthesis; mitotic spindle midzone formation; spindle midzone assembly involved in mitosis; spindle midzone biogenesis involved in mitosis; spindle midzone formation involved in mitosis
Parent terms: is a spindle midzone assembly; is a mitotic cell cycle process; part of mitotic spindle elongation; part of mitotic spindle assembly
